m1Lim part of the midbrain reticular formation
Mus musculus (genes given as human orthologs), Harmonizome dataset Allen Brain Atlas Adult Mouse Brain Tissue Gene Expression Profiles

Set type: tissue
Association: gene-tissue associations by differential expression of gene across tissues
Measurement: gene expression by in situ hybridization

High expression (567):
PCCA, APOC4, UGT3A1, DESI2, DNAH8, GRPEL2, IGHMBP2, ZNF580, UNC45B, TEX36, RHBDL2, ADAMTS7, PDCD2L, ILDR1, C15orf40, ST3GAL6, STK33, C5orf46, RNASEH2B, AP1M2, BNC2, WRN, RPS27L, NID1, HP,
ATR, SNTG2, BCHE, ABHD15, SPATA46, PHAF1, SUSD5, ARRDC5, NT5C2, NINJ2, RUMY1, NR2E3, RLIG1, UPK1A, IL33R, SPMIP5, VWF, GIMAP6, GPR15, SLC30A1, KRT79, ALDH1A2, TMEM216, MFNG, PAQR5,
SNX4, PTH2R, GLYAT, NOTCH3, DKK1, MED1, ZPLD1, OR51F2, DPY19L4, OR5I1, ABO, THBS2, NFYC, ACTRT3, GBP6, OR4D5, NFKBIL1, CST8, STMND1, ART1, SYAP1, LPO, TKTL2, SLC13A3, SELENBP1,
TTC21B, AQP8, CCDC182, PDE3B, TNNI2, EDN1, TNFRSF18, VSTM4, ZNF420, IL12RB2, UNC13C, RIPK1, AP1G2, PHEX, KCNK6, EIF3L, NEUROD4, GRP, TIFA, NUP42, PRMT7, BMP2, TMEM240, PTP4A2, PFN4,
OSER1, ABCA6, C7, MYL9, MAD2L1BP, DDX4, SH2D1A, DYNLT5, ITIH4, DCAF6, SLC38A11, GJB6, RPP40, IGF2, OLFML3, FAM89A, DCLRE1C, BFSP1, ZNF692, DIAPH3, HEPH, IL38, C1orf185, NT5E, CMTM2,
GK5, ZNF334, TMEM71, FBN1, FCMR, ZFYVE19, SLC22A8, TERF2IP, KCTD18, PIGN, FBXW5, TMEM267, PARP14, ACKR5, WDR38, TSC22D2, BARX1, MCUR1, AWAT2, GRXCR1, PAX5, ITM2A, NAPSA, GPC5, PLCH1,
TIRAP, EFEMP1, ANKRD16, DPYS, WNT3A, UBE4A, SLC43A1, TXK, MBTD1, TSPO2, YWHAZ, LY6G6D, PROS1, UPP1, TRMT10C, PABPC4L, PPAT, DMRT3, RAB11B, MCM5, PRDM6, RINT1, RENBP, SERPINB7, ABCA1,
GMNC, ZNF711, DDR2, SLC6A20, CLIC4, FCGRT, NID2, SMOC1, LRRC19, KIZ, GDPD1, IL18R1, FOXC1, JMY, SYCP1, DLEC1, SOCS4, ZDHHC16, CENATAC, MOS, POP7, ANKIB1, KIRREL1, AIRIM, DRD5,
GPR141, EYA2, C16orf78, MRPL44, INKA1, TMEM150B, RHOH, NUP160, ANGPTL3, SKAP1, CIMIP6, TRIM68, GFOD2, FOXR2, ARSI, FNDC3B, GPR183, TNKS, CTSF, SERPIND1, C1orf56, CLEC4M, ZNF691, NIBAN2, NRL,
CYP3A7, COLEC12, COL1A1, REEP3, AZI2, GNG5, EGFL8, CYB561A3, COP1, CXCR5, HDAC10, ARSK, SERPINB13, GATA6, VTN, XAF1, NEU4, MMP10, HIGD1C, IL24, MBD5, LY6G5C, SLC6A13, FOXD1, LRRC39,
OR52I2, STYK1, UBE2L6, MICALL2, XIAP, RASIP1, GLI3, BTBD6, ZDHHC3, CDCA5, HIPK4, RAB20, SGK2, SUCLG2, CYTH4, THOC1, RALGDS, HES3, CEP250, LYG1, PLCXD3, LRRC14B, TAF3, COMMD1, ATP2C2,
CCDC82, UTP11, ERH, NKPD1, EVI2A, SERPINB12, CAPRIN2, UPK2, KPNA4, KRTCAP3, SEMA3F, DESI1, RAD9B, CHAT, PRKAG3, SBK3, NADK2, SARS2, TAAR9, TRIM36, AIFM1, PCDHA6, ERAS, WDR11, MAP3K13,
SUPT5H, SYNGR4, SDHAF3, BST1, TLE6, ZFP36, RPS14, DSG4, POU3F2, SH3TC2, HPGD, RIPOR3, SLC16A12, TREM1, PRRG4, FAM167B, OR6F1, CCT6B, TRIP11, TMEM82, VAMP5, CAVIN4, SASH3, UBXN2A, CCR8,
FGF5, ABCC1, RAB39A, TTPA, RNF141, ZNF367, FAM180A, IAPP, MMS22L, GCM1, ZNF174, FAT4, KIF4A, RBM18, UBQLN3, HTR2C, DUOXA2, PQBP1, COPG1, TCF7L1, HEPHL1, MICB, SPATA4, SLAIN2, ABCC6,
DMRT1, AHNAK, MEGF6, WTIP, FBXO47, C1orf52, CKMT2, PPA2, TIFAB, CFAP276, ACSF3, ZC3H10, SLC27A5, ZFYVE26, FLI1, GIGYF2, PGF, TMC5, GLI2, NR1H4, RS1, FAM47A, MMP27, PASK, AAMDC,
UPK3B, VPS18, CBY1, ARMH3, C2CD3, LYPD6B, PTF1A, C15orf61, ABCA9, CDH19, TMEM171, CNOT6, OR8H1, FDXACB1, HPSE, CCP110, GRAMD2A, ADA, ZC3H7B, SYPL2, CENPU, CHST6, NRN1L, LBR, FMR1,
NR6A1, POFUT4, TUBA1B, ANPEP, RPL37, FBXL9P, ADGRD1, WNT6, SMG6, KLRD1, SMC4, SLC30A8, ITGB2, CCDC154, CCN5, UGT1A1, PLD4, CLDN18, NUDT17, NSMCE2, NEURL3, VSIG8, ICOS, VSIG2, DENND1C,
RBM48, SFTPD, TMEM217, ZBTB6, C10orf53, GMDS, PCED1B, PRR9, HAL, PIN4, SLC37A2, GAMT, ASPN, TRMT44, GJA5, OTUD6A, NXT2, MGP, STOML3, TNFSF18, PLAT, OAS3, MGAT4C, BDH2, SLC16A3,
CHST14, BCL2L15, PKMYT1, ADCY10, TEX56P, CALCRL, YEATS2, MPV17L2, CDH4, WNK4, GFI1, AEBP1, GPX5, NXNL2, UNC45A, CTSW, IHH, KCTD19, SF3B4, JHY, APBA1, GXYLT1, RCE1, KCNK15, IFI16,
LRIG3, SMPDL3B, PCGF3, CLVS2, GFPT2, MYF6, RWDD4, PRF1, POLE2, GPR151, ITGB7, LCN2, RAB2B, TMEM232, C8orf76, FHIP2A, CFAP119, SIMC1, RGMB, CYSRT1, MAD2L1, SDHAF2, TRNAU1AP, PHLDB1, SDR9C7,
COXFA4L3, PARP10, METTL13, ZNF282, ZNF567, PARP12, ALOX5AP, STAT5A, NUDT12, LOC102723899, TESPA1, BPGM, ZFP41, UBAP1, MUM1, NEK4, GRN, NUP88, GAL3ST4, CRISPLD2, XDH, PNPLA3, MEGF10, ADGRA3, NUP210L,
ITGAE, RMI1, SCX, GOLPH3L, LAS1L, OPA3, DCTD, ZNF502, ENG, LIPM, CRY1, ZMAT1, C2CD4C, WDSUB1, HLA-DQA1, PTHLH, ZNF778, MST1R, RPP25, OR13D1, EEPD1, FBXW9, SLC22A12, OPALIN, APOA2,
NEUROD6, PRG2, IL1R1, COMTD1, PIGM, FBLN1, B3GALT4, RUFY1, POLQ, FAAP24, CDX4, COL4A6, CAVIN1, CPA2, ZNF35, OR51D1, BCAS1

Low expression (613):
LEMD3, SRL, PARP4, OR1S1, CABLES1, XRRA1, PHOX2A, TM7SF2, TEX261, MNX1, MIER2, FAM170A, TMEM209, UCP2, SMYD1, TMEM204, FREM1, FILIP1, TMEM121, NR2C2AP, LIMD1, ENTPD5, PPP1R2, LOC100130301, C16orf95,
MSH4, GALC, ADGRF2P, DLGAP5, FSD2, PIERCE1, SLC10A1, NCOR1, INHBE, CMPK1, MGAM, MIER3, LMF1, TMEM114, CD72, CFTR, BRIP1, WFDC5, CCDC122, C9orf85, SLC30A4, SIT1, EIF2S1, MFRP, CXCR1,
UTP25, MRPS23, CFAP58, NDUFA7, TMC4, PLSCR4, GCNT1, HOXB1, ZNF208, APOBR, GPHA2, TLX2, MTO1, THNSL2, CHMP2B, TCTN2, RIPK3, GRIK4, TIGD4, PGGT1B, THADA, KRT82, EPS8L1, DMBT1, SPMAP2,
TYSND1, GHRH, SMIM23, S100A13, ADORA3, COMMD2, GNAI3, LRRC46, ADAMTS6, TBX6, CSNK1G3, CCL3L3, RSPH14, TMTC1, CLN6, RAG2, ONECUT2, ZNF408, MXD3, SMG8, ATOH8, VMA22, ARMCX5, DNAJA4, DEPDC7,
DDX3Y, ACTBL2, KLHL32, PIGF, CCDC38, OBSCN, ATG7, P2RY6, PRAP1, GSTM2, PGLYRP3, IL36A, MYCBP, TMEM273, ZBED3, LIPN, HES1, P2RX2, TMEM266, CDC14A, BICC1, PCDH9, FABP3, RETREG1, STX3,
C20orf96, E2F7, ASIC5, FGF16, MRPL50, POLR3E, OSM, CDCA7, APEX2, LRRC73, HPDL, DNAH9, GREB1L, LY6G6C, KRT17, RNF186, HOXB3, SH3PXD2A, NPC1L1, RD3, MATCAP1, BYSL, RIOX2, SMIM5, SEPTIN1,
EBPL, OTULINL, DUSP9, RB1CC1, PCDHB5, ATF6, INS, MRPS25, KRT71, XCL1, AVIL, ARHGAP10, FAM53C, ACVR1C, IFT140, CRYBG2, NOTUM, ALDH1B1, RAVER1, MCM4, RHOC, ENGASE, MOSPD2, PHF21B, RPA2,
UGGT2, HOXA2, ALDH1A3, HOMER2, ALPK2, SLC7A7, EXOC5, LRRD1, RXFP1, RNF38, DYDC1, NSUN6, GPR6, FAM81B, NRM, LRRC8D, HACL1, DNAJB7, STX11, SLC5A9, TXNDC15, PRSS50, RALGPS1, GNS, WDR74,
ELF3, ZNF799, SLC31A1, TNFRSF11B, CHRNB1, TBC1D10C, MSL2, CD300LF, ATAD2B, CPNE2, PCDH8, PILRB, PAICS, TECTA, TEKT4, RABGAP1L, TAS2R41, CYP2U1, HDAC4, CEP20, HDAC9, H2AZ2, KRT14, QTGAL, ZC2HC1B,
ABHD14A, ATF1, CFAP300, STRC, COL20A1, CTBS, ASTE1, CCDC185, INHBA, PHYKPL, EXTL3, IRF8, TIGD3, FAM229B, SLC24A4, B3GALT1, ACVR1, MFSD12, TAS2R7, ARMH1, PCSK5, ZNF175, GIMAP4, ITFG2, PIKFYVE,
XKR5, YES1, RNASEH1, BABAM2, C22orf23, BBS5, TPH1, PAX4, GC, EFHC1, HIVEP3, CDC20, BACE2, TONSL, PSMG2, IFNE, USP43, PADI1, MOV10L1, DNAJC3, TMEM255B, RRAGD, BARX2, PRKAB1, PYROXD2,
DTWD1, WDPCP, AASS, C12orf60, SEBOX, BRME1, DUSP14, IL6, CCDC180, TCFL5, MED13L, MR1, TOR2A, CCDC134, DCAF10, IGSF5, USP16, NOTCH4, GGCX, CIMAP1C, LRRC34, BIRC5, HMBS, B3GAT3, VHL,
VEGFD, PCDHGB6, CSPP1, TUBGCP6, PREX1, RAPGEF6, NANOS2, BIN3, CLK2, HPF1, BCL3, MORN1, KCTD20, PSMD8, DNAL1, MED10, MRPS11, SHPK, LRCH1, THEM4, APOM, GSX1, PPP4R3B, CYP24A1, MBD2,
BOC, PTGS2, FAM117A, ASB14, TRMT61A, NFAM1, KXD1, ARHGAP20, TRPM5, LDLRAD4, MYRIP, CXCL2, FCN1, ANKRD61, LRRC14, BRAP, CFAP299, PAK6, KLHL15, DNHD1, CAPSL, PSEN2, LIN7A, RBBP9, LRRC63,
GPRIN2, PLAAT5, LSM10, SALL3, PTGER2, TPP2, PPIL1, DRAM1, C10orf90, PXYLP1, IHO1, GRHL1, CRYBA2, RLIM, NIT1, UTF1, PCDHB1, PGBDF, EID2B, BIRC3, METTL9, NMT2, CKAP2L, CEP152, DMBX1,
GRM2, MRPL9, VIPR2, RPS17, PID1, TADA2B, PUSL1, SLC22A3, FOSB, ALKBH1, MARCO, SRD5A3, SPACA9, CYB561D2, FRRS1L, GINS1, PRDX6, CEP57L1, GALNT4, CAPN3, LENEP, AANAT, TMPRSS3, NR0B2, C16orf86,
FANK1, NEUROG2, GUCY1B1, PPP1R15B, DHRS9, KPNA7, TMEM186, CCR6, DPH7, ALG6, TSSK4, SLC22A16, FAM169A, SLC35D1, BLVRB, LIPH, SPATA13, FOXK1, TMPRSS11A, RALGAPB, ADAM17, SLC25A31, ZNF444, COL6A6, STK3,
TRMT9B, HM13, RASA2, PSME3IP1, PTPN7, SFTPA1, CDH15, ART5, ACER1, SLC25A19, BTNL9, TAPT1, MATN2, FOXS1, HPSE2, FPGS, PTPRH, ASB15, GPR61, ODAPH, KRT35, DDX11, ABHD2, TBXT, ACBD4,
WASF1, AVPR1A, AICDA, CENPN, PRPF18, PMEPA1, ELF4, ZNF511, RBM15, SPECC1L, CD79B, TRIM24, APLF, DUSP4, TMEM183A, BATF2, SOCS3, PDE8A, KCNMB4, REC114, NEURL1B, POC1A, PRRX1, BTG1, RAC2,
DNAI2, RAPSN, SOX18, MAOA, MINDY1, PDCD6, TMEM54, RTL5, HSD17B10, CPA5, POT1, L3HYPDH, MIA2, TNFRSF10A, ZNF689, LIN52, ZFP64, IPO5, DENND1A, GALNT16, OR4N5, LTC4S, ZNF395, OR9Q1, TMC3,
KRTCAP2, SLAMF1, COL5A3, PHF8, GALNT7, MAMSTR, PAK1IP1, CEP95, XPNPEP1, ALPK3, MYG1, CHIT1, NFIA, C1orf74, ADAMTS15, SPMAP2L, PRG3, PON3, ZFP3, KDM5D, PLAUR, CEPT1, OTOF, RNF121, SNRPD3,
FAM162B, ZNF879, PRLHR, TRAPPC11, FOXJ3, MAP9, TUT4, BTAF1, CDCA4, KCNG2, ANKRD52, STAG2, CIDEB, DCTN4, ADAMTS1, FASTKD2, ALG9, AMER3, MACROD2, GTSE1, WDR82, CASS4, RGS12, SULT1C2, UBQLN2,
DDAH2, EDEM1, SPRTN, ROR1, USP44, BTBD1, WNT7A, GPR62, AP1G1, CD180, PTBP2, EFNA4, TAAR5, SLC1A7, ASF1B, MORN5, RC3H1, MRGPRX3, PAK4, EXOC7, PALMD, ZFC3H1, TMED3, ZNF260, WNT7B,
HSF2, DNAJB9, UXT, GHRHR, FANCI, SNX31, PLA1A, SPATA25, MID1, PTGER4, MCTS1, HMGXB3, GADD45B, PSORS1C2, RAB3IP, SHCBP1L, CETN3, KIF20A, GALR2, CTDP1, RBM11, TAF6, FYB2, HYPK, DAZ2,
CFAP251, GDPD5, WBP1, RALGPS2, USP34, ASB4, TGS1, AKR1B10, C14orf39, TXNRD3, PROK2, DNAJC14, POLR2G
